Organism: Homo sapiens
Source: Enrichr library Jensen TISSUES
Set type: genes or proteins expressed in a tissue or cell type
Resource: http://tissues.jensenlab.org/

Genes (9):
ABCF3, CLCN2, CLCN3, CLCN5, CLCN6, HEXIM1, P4HA3, SMTN, YWHAG

Gene set: Vascular_smooth_muscle
